Mre11 complex
Candida albicans SC5314, Gene Ontology annotations

Trimeric protein complex that possesses endonuclease activity; involved in meiotic recombination, DNA repair and checkpoint signaling. In Saccharomyces cerevisiae, the complex comprises Mre11p, Rad50p, and Xrs2p; complexes identified in other species generally contain proteins orthologous to the Saccharomyces cerevisiae proteins.

Identifier: GO:0030870
Synonyms: MRN complex; MRX complex; Rad50 complex; RAD50-MRE11-NBN complex; Rad50-Rad32-Nbs1 complex; RMX complex
Parent terms: is a nuclear protein-containing complex
Aspect: cellular component
Evidence codes: IBA biological aspect of ancestor

Genes annotated directly (2):
- RAD50 (MRX complex DNA-binding subunit): part of, IBA
- MRE11 (MRX complex nuclease subunit): part of, IBA
